Set: GOBP_GENERAL_ADAPTATION_SYNDROME
Species: Homo sapiens
Database: MSigDB 2026.2.Hs, GO biological process
Description: general adaptation syndrome
Exact source: GO:0051866

Members (7):
CRH, CRHR1, CRHR2, PENK, UCN, UCN2, UCN3
